Organism: Caenorhabditis elegans
Source: WormEnrichr library GO Biological Process 2018
Set type: genes annotated to a Gene Ontology biological process

Genes (15):
- cul-2 (Cullin-2)
- src-1 (Tyrosine protein-kinase src-1)
- cyb-2.2 (Cyclin N-terminal domain-containing protein)
- pam-1 (Puromycin-sensitive aminopeptidase)
- cdk-1 (Cyclin-dependent kinase 1)
- usp-46 (Ubiquitin carboxyl-terminal hydrolase 46)
- math-33 (Ubiquitin carboxyl-terminal hydrolase 7)
- rbx-1 (RING-box protein 1)
- elc-1 (Elongin-C)
- T05H10.1 (Ubiquitin carboxyl-terminal hydrolase 47)
- emb-30 (Abnormal embryogenesis protein 30)
- zyg-11 (Early embryogenesis protein zyg-11)
- cyb-2.1 (G2/mitotic-specific cyclin-B)
- apx-1 (Anterior pharynx in excess protein 1;Delta-like protein;EGF-like domain-containing protein)
- nop-1 (Pseudocleavage protein nop-1)

Gene set: tripartite regional subdivision (GO:0007351)
